# endoplasmic

Organism: Homo sapiens
Source: Harmonizome dataset GeneRIF Biological Term Annotations
Set type: biological term
Association: gene-biological term associations from literature-supported statements describing functions of genes
Measurement: association by literature curation

Genes (691):
MRAP ARF1 HIF1A CHODL HAMP BIRC2 CMTM2 NF1 TRPV4 TBC1D20 SFTPA2 RGR STARD3NL MLEC SREBF2 RAD23B PROS1 CDKN1A NCK1 EDEM2 ERO1A GPX7 MAPK14 CXCL14 CERS6
UMOD CA4 GH1 MAP3K5 MICA TRPV6 ATF4 DIO2 TMBIM6 APOB BNIP1 TAP2 ERAP2 CLCN1 PAWR ATP2A3 ATG14 ATP8A2 RTN3 HSPH1 WASHC5 SOAT1 RAB10 TAPBP REEP3
TNFRSF10B RET TLR4 MSR1 NOX4 AGR2 SRPX ADCY3 RNF13 RAB27A GHSR FUS ATG16L1 ERVK-6 COG1 HRK ACSL3 LEP IFNG MARCHF6 ATF6 HLA-F PI4K2A NUS1 MPPE1
MAPT IL23A CFTR ERN1 TMX3 MAN1B1 CD4 LDLR ZW10 KPNB1 SPARC STT3A COL1A2 CASP3 BCL2L11 CDH1 CCR5 TUBA1A SEC61B YWHAB SUPT20H TRPV1 CCNA2 PRNP HMGB1
MIR1291 PHLDA1 SGMS1 PTEN CANX VMP1 BCR EMC6 DGCR6 SEC23A IL1B POFUT1 DNM1L IL15 PLA2G6 SREBF1 AKT1 DOLK RNF186 SLC9A1 P2RX7 LMNA GSK3B USO1 GJC3
STAM2 PIN1 BAG6 TRIM13 AGTR1 HACD2 GAS1 PTGIS CTNNB1 TM7SF2 CDKAL1 SERPINF1 NNAT HTR3B FGG CASP9 ATP7B GNLY TSPO CSNK2A2 AUP1 ABCG2 ARMC10 SLC37A2 CKAP4
PTGS2 CSNK2B PRKCSH ESYT1 TXNIP SLC4A1 BET1 HM13 L1CAM REL HSPA5 TESPA1 PLAGL2 PRKAA2 DNAJC3 ATP1B2 UBE2G2 UFD1 VKORC1 BAX ERLIN2 HTRA2 AMFR MYC CREB3L2
COPG1 GRIK1 NGLY1 ATP2A2 ASB11 GIMAP5 ALG2 ADAMTS13 GALNT1 CLN5 FKRP GJB1 ENTPD5 SEC61A1 ADAM19 TGM2 ERLEC1 SERPINA1 GABRB3 SEC62 NECTIN1 MYO1C IL15RA TYROBP OPRD1
ADRB1 PMAIP1 KCNMA1 DSPP SFTPC IRS2 NAT8B TTR KLRD1 REEP4 CLU GHR HERPUD1 CCND1 CPA1 BACE1 RPTOR AIFM1 PSEN2 BCAP31 KDSR IL12B SLC18A1 PCK2 SEC13
SEC24B SRI MTOR LSG1 MIR490 CALR LYPLA1 NFATC1 RNF139 GALR2 VEGFA RRBP1 KTN1 LMAN1 SIGMAR1 PLCG1 CLN6 FOXRED2 EIF2AK2 HSP90B1 MOXD1 BIRC5 GET4 KCNH2 CHERP
DRD2 AADAC TPT1 SGTA TRAP1 CLCN4 PLK1 ESYT3 GRIN2B ARL6IP1 TOR1AIP2 MLC1 HPSE SDF4 PDIA2 TMF1 FGF21 PROC KIR3DL1 INSR SOCS3 ZDHHC2 CREB3L3 DERL1 EDNRB
GAA KCNJ3 LTF GNRHR KLRC3 KSR1 MYOC RIGI TCF19 GRIN2A AQP2 RAB5A PANX1 FGA FOS ATL1 FKBP10 RAF1 CSNK2A1 FAS ARHGAP32 BMPR2 NFE2L3 IAPP ATAD3A
EIF2A YWHAZ ULBP1 HMOX1 NEU4 ITGB3 COMP EIF2S1 STIM1 PCSK9 DNAJC10 RASGRF2 STX1A MOGS MEST KCNK9 CLN3 ARFGEF2 ZFAND2B SPG11 PTPRA UBL4A ARF6 SEC22B NOS2
CAV1 MIR205 MAPK8 MSRB1 GPC3 CSK IL23R RHBDF1 CNGA3 IL2RG ADAM17 ULBP2 CDC50A TRPM8 HDAC4 EGLN2 PARK7 ATM ASNS SEL1L FGF19 FOXA2 RHOA CBX4 EGFR
CRTAP VCP SLC6A1 SYVN1 ABCC6 NPLOC4 PPARA CASP8 TNFRSF1A LPGAT1 C2CD4A VAPB KCNQ4 HSD11B1 SMG8 GLUD1 MCL1 TG SGK1 SARAF S100P TMTC3 SEC23IP ETFA CYB5R3
SAMD8 UBE2J2 DCN HNF4A MTTP PDIA6 UGGT1 MFN1 F12 ATXN3 FADD KCNJ11 INS MC4R HMGCR OPRM1 TARDBP PRKCA HTRA1 IL24 MLST8 BHMT PLP1 ERGIC3 MAN1A1
INPP5K REEP1 HTT ORAI1 RTN1 CLCN5 PSMD10 AVP CNR1 NRBP1 STING1 GABBR1 XBP1 MIR708 PMP22 AGPAT3 YIPF5 CALR3 SUMF1 PRKAB1 CDC42 ERP44 ROR2 C1RL P3H1
KLRK1 SLC37A1 APP PRKACA SEC16A SELENOK BCL2 ATP2A1 RASGRF1 SCAP PMEL ATP6AP2 CFL1 ERAP1 UBE2G1 RNF41 PRDX4 ANO1 STAT5B G6PC2 SCD DDIT3 MIA2 ITPR2 NPHS2
ABL1 HTR2C ALDH3B1 CDH2 ERO1B GLUD2 TYR NIPA1 MX1 SLC39A7 PPP1R15A EEF2K PSEN1 GJB3 EIF2AK1 SNCA TRPC4AP C1GALT1C1 SLC8A1 MTDH PTH UBE2J1 RAB3GAP2 RAB18 TRPC1
E2F1 STAM RTN4 TRPC4 IL12A RHOBTB2 NFKB1 TERT NOTCH3 MAP2 ADORA2A MIR221 IRS1 AKT2 RGS16 GBA1 YWHAQ HYOU1 CRELD2 SPTLC1 IGF2BP2 RELA LPL SEC31A BEST1
ITPR1 ADRA2B FIS1 VWF PSMG1 LBR IL10 COL4A3 DNAJB2 CFLAR STAT5A UBXN6 C6orf120 STARD3 CRHR1 COG3 PACS2 GDF15 RHO PKD1 AHSA1 GYPA CXCR4 HSPA4 BIK
AGER EDEM1 APOA5 CCL2 HAX1 RHBDD2 TGFB1 CEBPB PON2 KLHL14 CD1D HFE SRC PTPN2 JAK2 NPC1L1 TAP1 CTSW CALHM1 CASR RAB1A TNFSF10 TP53 ITPR3 KPNA2
PDIA3 CRELD1 SERPINI1 WLS PROM1 PDIA4 PLOD1 IGF1 IL2 ITGA2B MIR222 LY96 HTR3A KCNN4 DHRS3 PTPN1 ESYT2 FGF2 TFG PRKCE PLA2G4A ALG13 PANX3 PARP16 GPER1
HP CASP4 RPL7 VRK2 BFAR SERPINH1 RSAD2 GPX8 TSC1 SAR1A GJA1 EMD PITPNB HLA-B DNAJB11 NAT8 FKBP14 STARD4 ELOVL5 RAB3GAP1 BBC3 CXCL8 CPT1C NAF1 SEC31B
EIF2AK3 ERBB2 ACVRL1 IGFBP1 KCNN3 RS1 PRKN ARFGEF1 KDELR1 GFER RABAC1 LNPK CYB5R4 CACNG2 ANPEP GET3 JKAMP FGB TXNDC12 CAPN1 TSC2 GRIN1 ABCA3 KITLG VAPA
TRIP11 SEC24D IQGAP1 SELENOS BSCL2 MAPK9 TMEM214 STIM2 CERT1 TRIB3 APOE COG5 STK11 TRIB1 GJB2 DHCR7 GALNT2 UBXN4 ALPP LCN2 RNF103 NFX1 PI4KB HSPA8 SOD1
ALG14 LCK PRKCD GABBR2 LRRK2 SHH APOA4 UBQLN1 INHBA ZFYVE26 MAP2K1 SEC63 DHCR24 ATP13A2 EDN1 PDIA5 ATP8B1 TOR1A PREB UCHL1 PDCD6 TOR1AIP1 RTN2 MIR378A CAPN2
ERBB3 PPIB APPL1 HSP90AA1 CREBZF TXNDC16 PKD2 ADRB2 PAK2 CNIH1 GBF1 OS9 BECN1 YOD1 OSBP GNPTAB
